# AR 27270436 ChIP-Seq VCaP Human Prostate Carcinoma (part 1 of 2)

Organism: Homo sapiens
Source: Enrichr library ChEA 2022
Set type: target genes near binding peaks of a transcription factor in ChIP experiments
Resource: https://maayanlab.cloud/chea3/

Genes (3565):
A2ML1, AACS, AAMDC, AAR2, AARSD1, ABAT, ABCA3, ABCA5, ABCA6, ABCB8, ABCB9, ABCC1, ABCC5, ABCG2, ABHD3, ABHD5, ABI1, ABI2, ABL1, ABLIM1, ABTB2, ACAA1, ACACA, ACACB, ACAD8,
ACADL, ACADM, ACAN, ACAP2, ACER2, ACER3, ACKR3, ACKR4, ACMSD, ACOT7, ACOT9, ACOX2, ACOXL, ACP4, ACP6, ACSF2, ACSL1, ACSL3, ACSL5, ACSS1, ACTA2, ACTB, ACTR3, ACYP2, ADAM15,
ADAM22, ADAMTS1, ADAMTS12, ADAMTS18, ADAMTS3, ADAMTS5, ADAMTS8, ADAMTS9, ADAMTSL1, ADAR, ADARB2, ADCY5, ADD3, ADGRA1, ADGRE5, ADGRF5, ADGRL2, ADH1C, ADH4, ADH7, ADM, ADNP, ADPRH, ADPRM, ADRB1,
ADRB2, ADRM1, ADTRP, AEN, AFDN, AFF1, AFF4, AFG2B, AFMID, AFTPH, AGAP2, AGBL1, AGBL3, AGL, AGPS, AGR2, AGR3, AGTRAP, AHCY, AHNAK, AHNAK2, AHR, AJUBA, AK1, AK3,
AKAP10, AKAP12, AKAP13, AKAP5, AKAP7, AKAP8, AKAP9, AKNA, AKR1A1, AKR1D1, ALB, ALDH18A1, ALDH3A2, ALDH3B2, ALDH4A1, ALDH9A1, ALDOC, ALG10, ALG10B, ALG3, AMACR, AMD1, AMMECR1, AMN1, AMOTL1,
AMOTL2, AMPD3, AMTN, ANAPC5, ANG, ANGEL1, ANGEL2, ANGPT2, ANK1, ANK2, ANK3, ANKMY1, ANKRD12, ANKRD28, ANKRD37, ANKRD40, ANKRD42, ANKRD44, ANKRD46, ANKS1B, ANKS6, ANKUB1, ANO4, ANO6, ANP32A,
ANTXR2, ANXA10, ANXA11, ANXA2R, ANXA4, ANXA5, AP1S3, AP2B1, AP2M1, AP3S2, AP4B1, AP5S1, APC, APH1B, APIP, APMAP, APOD, APOF, APOM, APP, APPBP2, APPL1, AQP1, ARAP2, ARAP3,
ARCN1, ARF4, ARF6, ARFGEF1, ARFGEF3, ARG1, ARHGAP1, ARHGAP10, ARHGAP12, ARHGAP18, ARHGAP20, ARHGAP24, ARHGAP26, ARHGAP29, ARHGAP32, ARHGAP39, ARHGAP6, ARHGDIA, ARHGDIB, ARHGEF1, ARHGEF10, ARHGEF10L, ARHGEF12, ARHGEF26, ARHGEF3,
ARHGEF38, ARID1A, ARID1B, ARID2, ARID4B, ARID5A, ARID5B, ARIH1, ARIH2, ARL1, ARL11, ARL14EP, ARL15, ARL2BP, ARL5A, ARL6IP6, ARL8B, ARMC7, ARMC8, ARMH3, ARPC1B, ARPC4, ARPC5, ARRDC1, ART4,
ARV1, ASAH1, ASAP2, ASB5, ASB9, ASCL4, ASPH, ASRGL1, ASS1, ASTN2, ATAD2, ATAD2B, ATAT1, ATE1, ATF1, ATF3, ATF4, ATF5, ATF6, ATF7IP, ATG101, ATG12, ATG16L2, ATL1, ATOH8,
ATP10A, ATP10B, ATP11B, ATP2A2, ATP2B4, ATP2C1, ATP2C2, ATP5F1A, ATP5MC2, ATP5MC3, ATP5MG, ATP5PB, ATP6V1C1, ATP6V1G1, ATP6V1H, ATP7B, ATP8A1, ATP8A2, ATP8B4, ATP9A, ATPAF1, ATPSCKMT, ATXN1, ATXN2, ATXN3,
ATXN7L1, AVPR1B, AZIN1, B2M, B3GALNT1, B3GALNT2, B3GALT5, B3GNT5, B3GNT6, B4GALT6, BACH1, BAHCC1, BAIAP2, BASP1, BATF3, BAZ1A, BAZ1B, BAZ2B, BBS1, BBS9, BCAP29, BCAP31, BCAR3, BCAS1, BCAS4,
BCCIP, BCL10, BCL11A, BCL2L1, BCL2L13, BCL2L14, BCL3, BCL6, BCL9, BCOR, BDKRB2, BDNF, BEND6, BEST3, BET1L, BFSP1, BHLHE40, BHLHE41, BICC1, BICD1, BICRA, BIRC3, BIRC6, BLCAP, BLNK,
BMP7, BMPR1A, BMX, BNC2, BNIP2, BNIP5, BOC, BOD1, BORCS7, BPIFB1, BRAF, BRAT1, BRD2, BRD3, BRI3BP, BRINP1, BRINP3, BROX, BRPF3, BRWD1, BTBD10, BTC, BTG2, BTG3, BTNL2,
BTNL3, BUD13, BZW1, C1GALT1, C1QTNF6, C1S, C2CD3, C2CD5, CA12, CA8, CAAP1, CAB39L, CABLES1, CABP5, CACHD1, CADM1, CADPS2, CALCOCO2, CALD1, CAMK2D, CAMKK2, CAMTA1, CANT1, CANX, CAPNS1,
CAPZA2, CAPZB, CARMIL1, CASC3, CASD1, CASP7, CASP8, CAST, CASTOR1, CASZ1, CBFA2T2, CBLB, CBLL1, CBR3, CBX4, CBX6, CBX8, CCDC102B, CCDC107, CCDC14, CCDC15, CCDC150, CCDC171, CCDC183, CCDC186,
CCDC30, CCDC50, CCDC57, CCDC59, CCDC6, CCDC68, CCDC81, CCDC82, CCDC83, CCDC85A, CCDC85C, CCDC88C, CCDC9, CCDC97, CCDC9B, CCL14, CCL28, CCN1, CCN3, CCN5, CCNDBP1, CCNE1, CCNG2, CCNI, CCNJ,
CCNL1, CCNO, CCNT2, CCNY, CCNYL1, CCR1, CCR5, CCSER1, CD164, CD177, CD226, CD274, CD276, CD2AP, CD300LF, CD302, CD320, CD36, CD47, CD55, CD59, CD81, CD82, CD8A, CDC14A,
CDC37L1, CDC40, CDC42, CDC42EP2, CDC42EP3, CDC42EP4, CDC5L, CDC7, CDC73, CDCA7L, CDH17, CDH26, CDHR3, CDK1, CDK12, CDK13, CDK14, CDK2, CDK3, CDK5, CDK5RAP1, CDK5RAP2, CDK6, CDK9, CDKL3,
CDKN1A, CDKN1B, CDKN2A, CDKN2AIP, CDS1, CEBPD, CELF4, CEMIP, CEMIP2, CENPF, CENPO, CENPU, CEP126, CEP192, CEP350, CEP55, CEP70, CEP76, CEP85, CEP85L, CES4A, CFAP20, CFAP69, CFAP70, CFAP77,
CFAP97, CFHR5, CFLAR, CGGBP1, CGN, CGNL1, CGREF1, CHCHD4, CHD1, CHD1L, CHD2, CHD6, CHD8, CHDH, CHI3L2, CHIA, CHIT1, CHMP4A, CHMP4C, CHPF2, CHPT1, CHRDL1, CHRM1, CHRNA2, CHRNA5,
CHRNB3, CHST2, CHTOP, CIAO3, CIART, CIB1, CIMIP2B, CIPC, CITED2, CITED4, CKS2, CLASP1, CLASP2, CLCN3, CLDN12, CLDN14, CLDN20, CLDN3, CLDN4, CLDN8, CLEC16A, CLEC2B, CLGN, CLHC1, CLIC6,
CLINT1, CLIP1, CLK3, CLMN, CLNK, CLPP, CLPSL1, CLPTM1, CLPX, CLSTN1, CLTA, CLTC, CMBL, CMTM7, CMTM8, CNBP, CNDP2, CNIH1, CNKSR2, CNN3, CNNM1, CNOT12, CNOT6L, CNOT8, CNPY3,
CNST, CNTRL, COA1, COA5, COA6, COBL, COBLL1, COG3, COL14A1, COL26A1, COL28A1, COL4A4, COL9A1, COMMD2, COMMD7, COMMD9, COPRS, COPS4, COPS7A, COPS9, COQ10B, COQ5, COQ8A, CORO2B, COX10,
COX11, COX16, COX17, COX18, COX5B, COX6A1, COX6B1, COX7A2, COX7A2L, CPA6, CPAP, CPD, CPEB3, CPLANE1, CPLX2, CPNE4, CPNE8, CPPED1, CPVL, CRACD, CRACR2A, CRACR2B, CRAMP1, CRAT, CRB1,
CRBN, CRCP, CREB1, CREB3L4, CREB5, CREBZF, CRH, CRIM1, CRISP3, CRK, CRKL, CRLS1, CRY2, CRYAB, CRYBB2, CRYBG1, CRYL1, CSAD, CSE1L, CSGALNACT1, CSNK1A1L, CSNK1G2, CSNK1G3, CSRNP3, CSRP2,
CST2, CST3, CTAGE1, CTBP1, CTBP2, CTDSP1, CTDSP2, CTDSPL, CTIF, CTNNA1, CTNNAL1, CTNNB1, CTNNBIP1, CTNNBL1, CTXN3, CUL5, CUX2, CUZD1, CWH43, CXADR, CXCL11, CXCL12, CXCL5, CXCL8, CXCR6,
CXXC4, CYB5D2, CYBC1, CYC1, CYCS, CYFIP2, CYGB, CYP20A1, CYP27A1, CYP2R1, CYP2U1, CYP3A43, CYP46A1, CYP4F12, CYP4V2, CYP51A1, CYREN, CYSLTR1, CYSTM1, CYTH1, CYTL1, DAAM1, DAB2, DACT2, DALRD3,
DAOA, DAP, DAPL1, DARS1, DAXX, DAZAP1, DBF4, DCAF1, DCAF10, DCAF12, DCAF5, DCAF8, DCDC2, DCLRE1C, DCP1A, DCTN6, DCUN1D1, DDHD2, DDI2, DDIAS, DDIT4, DDR1, DDRGK1, DDX1, DDX18,
DDX20, DDX23, DDX31, DDX5, DDX50, DDX56, DDX59, DDX6, DEAF1, DECR1, DEDD, DEDD2, DEFB108B, DEFB121, DEFB132, DEGS1, DENND11, DENND1A, DENND2B, DENND3, DENND4A, DENND5B, DENR, DEPDC1, DEPDC1B,
DEPTOR, DESI2, DGKH, DHCR24, DHFR2, DHRS3, DHRS7, DHRS9, DHTKD1, DHX29, DHX32, DHX36, DIAPH1, DIAPH3, DICER1, DIMT1, DIP2B, DIPK2A, DIS3L, DIS3L2, DIXDC1, DLG1, DLG2, DLG5, DLL4,
DLX1, DLX2, DLX5, DMAC2L, DMC1, DMRT1, DMRTC2, DMTF1, DMXL2, DNAAF19, DNAAF2, DNAH5, DNAH6, DNAH8, DNAJA2, DNAJC10, DNAJC14, DNAJC16, DNAJC21, DNAJC5B, DNAJC9, DNASE2B, DNM1L, DOCK11, DOCK4,
DOCK5, DOCK7, DOCK9, DOP1B, DPAGT1, DPF3, DPH5, DPM2, DPP3, DPY19L1, DPY19L3, DPY19L4, DPY30, DPYSL2, DPYSL3, DR1, DRC8, DRG2, DROSHA, DSC3, DSCC1, DSE, DSEL, DSN1, DST,
DSTN, DSTYK, DTHD1, DTNA, DUS1L, DUS4L, DUSP10, DUSP11, DUSP14, DUSP16, DUSP19, DUSP5, DUSP6, DYNC1I1, DYNLRB1, DYRK4, E2F5, EBAG9, EBF1, EBPL, ECE1, ECH1, ECHDC1, ECI1, ECPAS,
ECT2, EDEM1, EDN2, EDN3, EDRF1, EED, EEF1A1, EEF2K, EEPD1, EFCAB14, EFHB, EFL1, EFNA1, EFNA3, EFNA5, EGF, EGFR, EGR1, EHBP1, EHD1, EHF, EID2, EIF1, EIF1AD, EIF1B,
EIF2A, EIF2AK1, EIF2AK2, EIF2AK4, EIF2B5, EIF2D, EIF3A, EIF3B, EIF3E, EIF4A2, EIF4A3, EIF4B, EIF4E3, EIF4ENIF1, EIF4G3, EIF5, ELAC2, ELAVL2, ELAVL4, ELF2, ELF3, ELK4, ELL, ELL2, ELMO2,
ELMOD2, ELOA, ELOC, ELOVL5, ELOVL7, ELP1, ELP2, ELSPBP1, EMB, EMC2, EMC9, EMG1, EML6, EMX1, ENAH, ENDOV, ENO1, ENOSF1, ENOX1, ENOX2, ENPP3, ENTPD6, EOGT, EPAS1, EPB41L1,
EPB41L4A, EPB41L4B, EPC1, EPCAM, EPDR1, EPHA7, EPHB6, EPHX4, EPM2AIP1, EPN1, EPN2, EPN3, EPRS1, EPS15, EPS15L1, EPS8, ERAP1, ERAP2, ERBB3, ERC1, ERCC1, ERCC5, ERCC6, ERCC6L, ERCC8,
ERF, ERGIC1, ERGIC2, ERI2, ERICH6, ERMP1, ERN1, ERRFI1, ESAM, ESCO1, ESF1, ESR1, ESRP1, ESRP2, ETF1, ETFA, ETNK1, ETNK2, ETS2, ETV3, ETV6, EVA1C, EVI2A, EWSR1, EXOC5,
EXOC6, EXOSC1, EXOSC10, EXOSC4, EYA1, EYA2, EZH1, F11, F13A1, F2, F3, F5, FA2H, FAAH, FABP6, FAH, FAIM, FAM107A, FAM107B, FAM110B, FAM110C, FAM114A2, FAM117B, FAM120A, FAM120B,
FAM13A, FAM13B, FAM13C, FAM151B, FAM168A, FAM168B, FAM171B, FAM174B, FAM174C, FAM177A1, FAM199X, FAM216A, FAM217B, FAM219B, FAM222B, FAM3B, FAM47E, FAM53B, FAM53C, FAM89B, FAM9B, FANCF, FANCI, FAR1, FAT1,
FBLN1, FBN2, FBXL15, FBXL17, FBXO15, FBXO21, FBXO22, FBXO32, FBXO38, FBXO42, FBXO46, FBXW11, FBXW2, FBXW4, FCHSD2, FCRL3, FCRLB, FDCSP, FEM1B, FERMT1, FERMT2, FETUB, FEV, FFAR2, FGF2,
FGFRL1, FGGY, FGL1, FGL2, FHOD3, FKBP14, FKBP1B, FKBP5, FLNB, FLOT2, FLRT3, FLT1, FMC1, FMN1, FMN2, FN3K, FNBP1L, FNDC3A, FNDC3B, FOXA1, FOXA2, FOXB1, FOXB2, FOXD3, FOXJ3,
FOXK2, FOXM1, FOXN2, FOXN3, FOXO3, FOXP1, FOXRED1, FPGS, FPR3, FRA10AC1, FRAT1, FRAT2, FREM1, FRK, FRMD4A, FRMD4B, FRMPD2, FRRS1, FRY, FRYL, FSHB, FSIP1, FSTL1, FUBP1, FUNDC2,
FURIN, FUT4, FYCO1, FYN, FYRD1, FZD1, FZD4, FZD7, G2E3, G3BP2, G6PC3, GABARAP, GABPB2, GABRA2, GABRB2, GABRB3, GABRR2, GADD45A, GADD45B, GADD45G, GALK1, GALNT1, GALNT10, GALNT12, GALNT18,
GALNT7, GAMT, GANC, GAPDH, GAPDHS, GAPVD1, GARNL3, GART, GAS2L1, GAS2L3, GASK1B, GATA2, GATA6, GATAD1, GATAD2B, GBE1, GC, GCAT, GCC2, GCFC2, GCHFR, GCOM1, GCSAM, GDE1, GDPD1,
GFOD2, GFRA3, GGA1, GGNBP2, GHR, GHRHR, GIMAP1, GIMAP5, GIN1, GIPC1, GK, GLB1L2, GLI2, GLI3, GLIPR1L2, GLIS3, GLO1, GLOD5, GLS, GLT6D1, GLUD1, GLUL, GLYATL1, GLYCTK, GLYR1,
GMEB2, GMFB, GMPS, GNA14, GNAI1, GNAL, GNAQ, GNAT3, GNB1, GNB1L, GNB4, GNG12, GNMT, GNPTAB, GNRH2, GOLGA1, GOLGA3, GOLGA4, GOLIM4, GOLPH3, GORAB, GOSR1, GOSR2, GOT1, GP2,
GPATCH2L, GPBP1, GPBP1L1, GPC6, GPD1L, GPLD1, GPR137, GPR15, GPR153, GPR158, GPR161, GPR37, GPR6, GPR65, GPRC5C, GPRIN2, GPT2, GPX1, GPX5, GRAMD4, GRB14, GREB1, GREM2, GRHL2, GRIP1,
GRK2, GRK5, GRK7, GRM4, GRPEL2, GSAP, GSDMC, GSK3B, GSTO1, GSTP1, GTF2A1, GTF2B, GTF2H4, GTF3A, GTF3C5, GTPBP2, GTPBP8, GTSF1L, GUCA2A, GUCY1A1, GULP1, GXYLT1, GXYLT2, H1-3, H1-4,
H2AC11, H2AC15, H2AC20, H2AC8, H2AJ, H3-3B, H3C11, H3C4, H4C11, H4C2, HABP2, HADHA, HAO1, HAPLN2, HAUS4, HDAC1, HDAC4, HDAC7, HDDC2, HDDC3, HDGF, HDGFL3, HDHD5, HEBP1, HEBP2,
HECA, HECTD1, HECTD2, HECTD4, HELT, HELZ, HEMK1, HEMK2, HEPACAM2, HERC1, HERC3, HERC5, HES1, HEXB, HEXIM1, HEXIM2, HEY1, HGD, HGSNAT, HHIPL2, HIBCH, HID1, HIF3A, HILPDA, HINT1,
HINT2, HIPK2, HIVEP2, HK1, HLCS, HMG20A, HMGA2, HMGB1, HMGCR, HMGCS2, HMGN4, HMGXB4, HNF4G, HNRNPA2B1, HNRNPD, HNRNPDL, HNRNPF, HNRNPH3, HNRNPK, HNRNPL, HNRNPLL, HNRNPR, HNRNPU, HNRNPUL1, HOOK1,
HOPX, HOXA10, HOXA11, HOXA3, HOXA6, HOXA9, HOXB13, HOXB3, HOXB9, HOXC4, HOXC5, HOXC6, HOXC9, HOXD8, HP1BP3, HPD, HPGD, HPN, HPS3, HPS4, HS1BP3, HS3ST4, HSBP1, HSD17B11, HSD17B2,
HSD17B4, HSF2, HSP90AB1, HSP90B1, HSPA12A, HSPA4, HSPA5, HSPA8, HSPD1, HSPG2, HTR3B, HTRA2, HUS1, HYAL4, HYDIN, HYPK, IBTK, ICE2, ID2, ID3, ID4, IDE, IDH1, IDO1, IFI27L1,
IFIH1, IFIT2, IFIT5, IFNAR1, IFNAR2, IFNGR2, IFRD1, IFT43, IFT56, IFT88, IGF1, IGF1R, IGFBP1, IGFBP5, IGSF21, IKBKB, IKBKG, IKZF2, IL10RB, IL15, IL16, IL17RC, IL18, IL1R1, IL1RAPL1,
IL20RA, IL20RB, IL22RA2, IL23R, IL38, IL6R, IL6ST, ILF2, IMP3, IMPA1, IMPA2, IMPDH1, INF2, INHBA, INKA2, INO80, INO80C, INO80D, INPP1, INPP5E, INPP5K, INSM2, INSYN2B, INTS12, INTS14,
INTS2, INTS3, INTS4, INTS6, INTS8, IP6K1, IP6K3, IQCH, IQGAP2, IRF2, IRF2BP1, IRF2BPL, IRS1, IRX4, ISL2, ISOC1, ISX, ITGA3, ITGA4, ITGA6, ITGA9, ITGAV, ITGB5, ITGB8, ITIH5,
ITM2A, ITM2B, ITPKB, ITPKC, ITPR1, ITPR3, ITPRID1, ITPRIP, IVNS1ABP, IWS1, JADE2, JAG1, JAK2, JAZF1, JCAD, JHY, JMJD1C, JMJD8, JMY, JPH4, JTB, JUN, JUNB, JUND, KANK1,
KANSL1, KANSL1L, KANSL3, KARS1, KAT14, KAT6A, KAT6B, KAT8, KAZALD1, KBTBD2, KBTBD3, KCNA2, KCND3, KCNH2, KCNH8, KCNJ1, KCNMB2, KCNQ3, KCNQ4, KCNS3, KCTD15, KCTD20, KCTD3, KDELR2, KDF1,
KDM1A, KDM2A, KDM3A, KDM4C, KDM5A, KDM5C, KDM7A, KDSR, KIAA0232, KIAA0825, KIAA1217, KIAA1755, KIF16B, KIF1B, KIF21A, KIF25, KIF26B, KIF5B, KIF5C, KIN, KIR2DL1, KIR2DS4, KIR3DL1, KISS1, KIT,
KITLG, KLC2, KLF10, KLF15, KLF4, KLF6, KLF7, KLF9, KLHDC10, KLHDC2, KLHL12, KLHL2, KLHL20, KLHL24, KLHL27, KLHL30, KLHL32, KLHL36, KLK13, KLK2, KLK3, KLKB1, KLLN, KLRC2, KLRC3,
KLRK1, KMO, KMT2A, KMT2D, KMT5A, KPNA5, KPNB1, KRT15, KRT19, KRT2, KRT4, KRT7, KRT8, KRT80, KRTAP13-2, KRTAP27-1, KRTAP3-1, KRTAP3-3, KSR2, KYAT1, KYAT3, L3MBTL3, LACC1, LACTB2, LAMA3,
LAMA4, LAMB1, LANCL2, LAPTM4B, LARP1, LARP1B, LARP4, LBHD1, LCE1F, LCP1, LDHA, LDHB, LDLRAD2, LDLRAD4, LEF1, LEFTY1, LEKR1, LEMD2, LEMD3, LENG9, LEPR, LGALS3, LGALS8, LGI1, LGI3,
LHX9, LIFR, LIG1, LIG4, LIMCH1, LIMS1, LIN54, LIN7A, LIPG, LIPT1, LIX1, LLGL2, LMAN1L, LMBRD2, LMCD1, LMO1, LMO7, LMOD1, LMOD3, LMTK2, LNP1, LNPEP, LNX1, LNX2, LOX,
LPAR1, LPIN3, LPXN, LRATD2, LRBA, LRCH1, LRCH3, LRCH4, LRIG2, LRIG3, LRP10, LRP12, LRP6, LRRC1, LRRC2, LRRC23, LRRC24, LRRC25, LRRC27, LRRC28, LRRC30, LRRC36, LRRC41, LRRC47, LRRC4C,
LRRC75B, LRRC8D, LRRFIP1, LRRFIP2, LRRIQ1, LRTOMT, LSG1, LSM1, LSM11, LSM6, LSR, LTA4H, LTN1, LUC7L2, LUM, LUZP1, LYPD6, LYZ, MAB21L3, MACROD1, MAFB, MAGEA11, MAGED2, MAGEH1, MAGI1,
MAGI3, MAIP1, MAML1, MAML2, MAN1C1, MAN2A1, MAN2A2, MAN2C1, MANBA, MANSC1, MAP1B, MAP2K1, MAP3K15, MAP3K20, MAP3K5, MAP3K6, MAP3K7CL, MAP4K5, MAP7, MAP9, MAPDA, MAPK13, MAPK1IP1L, MAPK6, MAPKAPK5,
MAPKBP1, MARCHF3, MARCHF6, MARCKS, MARK3, MARS1, MARVELD2, MAST2, MAST4, MAT1A, MAT2A, MATN2, MATR3, MAVS, MAX, MB, MB21D2, MBD3, MBNL1, MBNL2, MBOAT2, MC3R, MC5R, MCCC1, MCEE,
MCF2L2, MCL1, MCM7, MCM8, MCTP1, MCTP2, MDM2, ME1, ME2, ME3, MED13L, MED18, MED27, MED30, MED4, MEF2A, MEGF6, MEGF8, MEIG1, MERTK, MESD, MESP1, METAP2, METTL23, METTL9,
MEX3B, MFN1, MGA, MGAT1, MGAT2, MGLL, MGP, MGST2, MGST3, MIA2, MICAL1, MICAL2, MID1, MID1IP1, MIER1, MIGA2, MIMS2, MINDY2, MINK1, MIOS, MIS18BP1, MITF, MKLN1, MKNK2, MKRN1,
MKS1, MLEC, MLH1, MLIP, MLLT10, MLLT11, MLLT3, MLPH, MMAA, MMAB, MMADHC, MMP12, MMP15, MMP20, MMP24, MMP28, MMS19, MN1, MNAT1, MNX1, MOB4, MOGAT2, MON1A, MORC3, MORC4,
MORF4L1, MORN3, MOV10, MOV10L1, MPC1, MPC2, MPDZ, MPHOSPH9, MPLKIP, MPP4, MPV17L2, MPZL1, MRFAP1, MRGBP, MRGPRD, MRO, MROH8, MROH9, MRPL1, MRPL10, MRPL14, MRPL16, MRPL21, MRPL34, MRPL38

Study: PMID:27270436
